Organism: Homo sapiens
Source: Rat Genome Database Pathway Ontology annotations
Evidence codes: EXP inferred from experiment

Genes annotated directly: EXP from PID (56):
AKT1, ARHGEF1, ARR3, ARRB2, BLK, DNM1, EGF, EGFR, FGR, FYN, GNA11, GNA12, GNA13, GNA14, GNA15, GNAI2, GNAQ, GNB1, GNB5, GNG2, GRK2, GRK3, HCK, ICAM1, LCK,
LYN, MAPK11, MAPK14, NHERF1, NOS3, PIK3CG, PIK3R5, PIK3R6, PLCB2, PRKACA, PRKCA, PRKCD, PRKCE, PRKCG, PRKCH, PRKCQ, PRKCZ, PRKG1, PTGDR, PTGIR, RAB11A, RAC1, RHOA, ROCK1, SELE,
SRC, SYK, TBXA2R, TGM2, VCAM1, YES1

Further genes annotated to more specific terms (6):
- PRKACB (protein kinase cAMP-activated catalytic subunit beta)
- MYL3 (myosin light chain 3)
- MYLK (myosin light chain kinase)
- GNG12 (G protein subunit gamma 12)
- GNAS (GNAS complex locus)
- ADCY2 (adenylate cyclase 2)

Pathway: eicosanoid signaling pathway
Eicosanoids, derived from omega-3 or omega-6 fatty acids, are represented by the leukotriene and prostanoid classes of which the latter is represented by several families. Some can act as endogenous ligands for members of the peroxisomal proliferator-activated nuclear receptors (PPARs). Once activated, PPARs heterodimerize with the retinoid X receptor (RXR) and modulate the expression of target genes.
Identifier: PW:0000565
Parent terms: is a lipid hormone signaling pathway; is a lipid signaling pathway
Child terms with annotated genes: prostanoid signaling pathway (9)
